PMC7299312-pgen.1008601.s013.xlsx-Down E P NUP Endo I EndoIV-Unnamed 9
Homo sapiens, Enrichr library Rummagene signatures

Study: PMC7299312
Set type: gene sets mined from supplementary tables of open-access papers
Resource: https://rummagene.com/

Labelled down (40):
SLC20A1, RGMB, PDE10A, HMGA2, NQO1, STC1, MAP3K7CL, KCNA3, SLC7A11, RAI14, CPA4, DENND2A, VEGFA, SOX6, PRICKLE1, STRA6, DOCK9, DLC1, UBE2C, TNFSF15, KRT8, MSI2, PGM5, SMURF2, CENPK,
FRMD4A, ETV4, LTBP2, CUL4B, KCNH1, ALDH1B1, IER3, NAV3, CCN2, NUAK1, CFAP44, CALB2, C1QTNF7, WWC2, ITGA3
